microRNA set: negative regulation of smooth muscle cell apoptotic process (GO:0034392)
Species: Mus musculus
Database: miEAA, GO Annotations mature

microRNAs (1):
mmu-miR-92a-3p
